# HP_PROMINENT_INTERPHALANGEAL_JOINTS

Organism: Homo sapiens
Source: MSigDB 2026.2.Hs, Human Phenotype Ontology

Prominent interphalangeal joints

Members (8):
SMARCA2, COL11A2, PCGF2, SMARCA4, ARID1B, TAF4, ARID2, MAU2

Exact source: HP:0006237
